Pathway: p38 MAPK signaling pathway
Species: Mus musculus
Database: Rat Genome Database Pathway Ontology annotations
Description: A SAPK MAPK pathway that plays an important role in inflammation and may be involved in several forms of cancer.
Identifier: PW:0000198
Parent terms: is a stress-regulated MAPK signaling pathway
Evidence codes: ISO sequence orthology; TAS traceable author statement

Genes annotated directly (40):
- Spag9 (sperm associated antigen 9): ISO PMID:20626350
- Crhr2 (corticotropin releasing hormone receptor 2): ISO PMID:19211730
- Mapk13 (mitogen-activated protein kinase 13): ISO PMID:17481747
- Map2k3 (mitogen-activated protein kinase kinase 3): ISO from PID; ISO PMID:16183734; ISO PMID:17481747
- Map3k7 (mitogen-activated protein kinase kinase kinase 7): ISO from PID; ISO PMID:16183734; ISO PMID:17481747; 1 more
- Mknk2 (MAP kinase-interacting serine/threonine kinase 2): ISO PMID:16421520
- Traf2 (TNF receptor-associated factor 2): TAS PMID:12215209; ISO from PID
- Ppm1d (protein phosphatase 1D magnesium-dependent, delta isoform): ISO PMID:20626350
- Map3k11 (mitogen-activated protein kinase kinase kinase 11): ISO PMID:20626350
- Map2k6 (mitogen-activated protein kinase kinase 6): ISO from PID; ISO PMID:16183734; ISO PMID:17481747
- Rps6ka4 (ribosomal protein S6 kinase A4): ISO PMID:16421520
- Rac1 (Rac family small GTPase 1): ISO from PID; ISO PMID:17481747
- Taok1 (TAO kinase 1): ISO from PID; ISO PMID:20626350
- Map3k20 (mitogen-activated protein kinase kinase kinase 20): ISO PMID:20626350
- Map3k3 (mitogen-activated protein kinase kinase kinase 3): ISO from PID; ISO PMID:17481747; ISO PMID:20626350
- Mapkapk3 (mitogen-activated protein kinase-activated protein kinase 3): ISO PMID:16421520
- Mapk8ip2 (mitogen-activated protein kinase 8 interacting protein 2): ISO PMID:17481747
- Bnip2 (BCL2/adenovirus E1B interacting protein 2): ISO PMID:20626350
- Map3k8 (mitogen-activated protein kinase kinase kinase 8): ISO PMID:20626350
- Dusp16 (dual specificity phosphatase 16): ISO PMID:20626350
- Irf1 (interferon regulatory factor 1): ISO PMID:15141302
- Dusp1 (dual specificity phosphatase 1): ISO PMID:20626350
- Dusp10 (dual specificity phosphatase 10): ISO PMID:20626350
- Map3k5 (mitogen-activated protein kinase kinase kinase 5): TAS PMID:12215209; ISO from PID; ISO PMID:17481747; 1 more
- Mapk11 (mitogen-activated protein kinase 11): ISO from PID; ISO PMID:17481747
- Mapk12 (mitogen-activated protein kinase 12): ISO PMID:17481747
- Traf6 (TNF receptor-associated factor 6): ISO from PID; ISO PMID:20626350
- Dusp9 (dual specificity phosphatase 9): ISO PMID:20626350
- Mapk14 (mitogen-activated protein kinase 14): ISO from PID; ISO PMID:16407200; ISO PMID:17481747
- Ccm2 (cerebral cavernous malformation 2): ISO PMID:17481747; ISO PMID:20626350
- Map3k4 (mitogen-activated protein kinase kinase kinase 4): ISO from PID; ISO PMID:20626350
- Adm (adrenomedullin): ISO PMID:16157033
- Cdon (cell adhesion associated, oncogene regulated): ISO PMID:20626350
- Cdc42 (cell division cycle 42): ISO PMID:20626350
- Dlk1 (delta like non-canonical Notch ligand 1): ISO PMID:20626350
- Mapkapk2 (MAP kinase-activated protein kinase 2): ISO PMID:16421520
- Taok2 (TAO kinase 2): ISO from PID; ISO PMID:20626350
- Mapkapk5 (MAP kinase-activated protein kinase 5): ISO PMID:16421520
- Rps6ka5 (ribosomal protein S6 kinase A5): ISO PMID:16421520
- Mknk1 (MAP kinase-interacting serine/threonine kinase 1): ISO PMID:16421520

Genes annotated directly: ISO from PID (15):
Atm Calm1 Calm2 Calm3 Camk2b Gadd45a Gadd45b Gadd45g Map3k1 Map3k10 Map3k6 Tab1 Tab2 Taok3 Txn1
